# dopamine biosynthetic process

Organism: Mus musculus
Source: Gene Ontology annotations
Aspect: biological process
Evidence codes: IEA electronic annotation; IMP mutant phenotype; ISO sequence orthology

The chemical reactions and pathways resulting in the formation of dopamine, a catecholamine neurotransmitter and a metabolic precursor of noradrenaline and adrenaline.

Genes annotated directly (12):
- Agtr1a (angiotensin II receptor, type 1a): involved in, ISO; IEA
- Agtr2 (angiotensin II receptor, type 2): involved in, ISO
- Cyp2d22 (cytochrome P450, family 2, subfamily d, polypeptide 22): involved in, ISO
- Dao (D-amino acid oxidase): involved in, IMP PMID:17042912; IEA; ISO
- Ddc (dopa decarboxylase): involved in, IEA; ISO
- Gch1 (GTP cyclohydrolase 1): involved in, IEA; ISO
- Gpr37 (G protein-coupled receptor 37): acts upstream of or within, IMP (occurs in corpus striatum) PMID:15218106
- Nr4a2 (nuclear receptor subfamily 4, group A, member 2): acts upstream of or within, IMP (occurs in midbrain) PMID:16782508; IMP (occurs in substantia nigra) PMID:9608532; IMP (occurs in ventral tegmental nucleus) PMID:9608532
- Slc6a3 (solute carrier family 6 (neurotransmitter transporter, dopamine), member 3): acts upstream of or within, IMP PMID:9520487
- Snca (synuclein, alpha): acts upstream of or within, IMP (occurs in corpus striatum) PMID:10707987
- Tgfb2 (transforming growth factor, beta 2): involved in, IMP PMID:16257223
- Th (tyrosine hydroxylase): involved in, IEA; ISO

Identifier: GO:0042416
Synonyms: dopamine anabolism; dopamine biosynthesis; dopamine formation; dopamine synthesis
Parent terms: is a dopamine metabolic process; is a catecholamine biosynthetic process
Child terms with annotated genes: dopamine biosynthetic process from tyrosine (1)
